Organism: Caenorhabditis elegans
Source: WormBase development annotations

Genes expressed at this stage: WBPaper00040986 (56):
C50F7.5, egl-5, egl-27, lsy-27, cep-1, C25D7.10, ceh-16, sup-37, dhhc-10, rbm-26, pgp-3, moe-3, ceh-43, ceh-6, madf-10, pal-1, ceh-41, ges-1, nhr-171, saeg-2, glp-1, ceh-21, nhr-25, unc-130, fkh-4,
nhr-23, gadr-1, nhr-49, R144.3, die-1, cdc-5L, swsn-7, nhr-69, pha-4, rad-54.L2, cnd-1, lin-26, alr-1, attf-4, sdz-28, tbx-8, eor-1, ttx-3, elt-6, lin-39, dsl-1, F21D5.9, ama-1, myrf-2, zip-8,
mab-5, tps-2, nhr-68, nfyb-1, elt-1, mnm-2

Life stage: 450 min post first-cleavage Ce
The time period encompassing the 450th minute post first cleavage at 20 Centigrade with respect to Sulston's lineage tree.
Identifier: WBls:0000561
Parent terms: is a occurrent; is a C. elegans life stage occurring during 1.5-fold embryo; part of 1.5-fold embryo Ce
